# Ovarian Cysts

Organism: Homo sapiens
Source: Enrichr library GeDiPNet 2023
Set type: genes associated with a disease
Resource: http://gedipnet.bicnirrh.res.in/

Genes (46):
FGD2, AGTR2, EHMT1, COL11A1, RPL5, NMT2, NTHL1, GPR34, PTEN, STK11, MAGOHB, CYP17A1, F7, TIMD4, CYP19A1, CFD, IARS2, SFRP4, GABRA1, TMBIM4, CDH3, UOX, PIK3CA, MS4A1, MFAP2,
CACNB3, NR2F1, PTGS1, TMOD1, ATP6V0D2, NFKB1, IHH, C1QB, PTGER4, AKT1, AMELY, GKN1, PEX14, NXPH2, ANG, MADCAM1, TMEM59L, OFD1, LHB, INSR, PRKN
